Organism: Homo sapiens
Source: DSigDB
Evidence: PubChem bioassay activity

Targets (2):
- NAE1 (NEDD8 activating enzyme E1 subunit 1)
- UBE2M (ubiquitin conjugating enzyme E2 M)

Compound: amlodipine
